Organism: Mus musculus
Source: Enrichr library MGI Mammalian Phenotype Level 4 2024
Set type: genes associated with a phenotype
Resource: http://www.informatics.jax.org/

Genes (32):
- Aldh1a2 (aldehyde dehydrogenase family 1, subfamily A2)
- Chd7 (chromodomain helicase DNA binding protein 7)
- Chrd (chordin)
- Col4a2 (collagen, type IV, alpha 2)
- Crkl (Crk like proto-oncogene, adaptor protein)
- Cyp26a1 (cytochrome P450, family 26, subfamily a, polypeptide 1)
- Egr2 (early growth response 2)
- Erbb2 (erb-b2 receptor tyrosine kinase 2)
- Erbb3 (erb-b2 receptor tyrosine kinase 3)
- Erbb4 (erb-b2 receptor tyrosine kinase 4)
- Foxc1 (forkhead box C1)
- Foxi3 (forkhead box I3)
- Gbx2 (gastrulation brain homeobox 2)
- Hoxa1 (homeobox A1)
- Kdr (kinase insert domain protein receptor)
- Man2b1 (mannosidase 2, alpha B1)
- Med23 (mediator complex subunit 23)
- Ngfr (nerve growth factor receptor (TNFR superfamily, member 16))
- Notch1 (notch 1)
- Npc1 (NPC intracellular cholesterol transporter 1)
- Nrg1 (neuregulin 1)
- Pou4f1 (POU domain, class 4, transcription factor 1)
- Ptch1 (patched 1)
- Rap1gds1 (RAP1, GTP-GDP dissociation stimulator 1)
- Rb1 (RB transcriptional corepressor 1)
- Rdh10 (retinol dehydrogenase 10 (all-trans))
- Scube1 (signal peptide, CUB domain, EGF-like 1)
- Six1 (sine oculis-related homeobox 1)
- Sostdc1 (sclerostin domain containing 1)
- Trp73 (transformation related protein 73)
- Vac14 (Vac14 homolog (S. cerevisiae))
- Zic5 (zinc finger protein of the cerebellum 5)

Gene set: Abnormal Trigeminal Ganglion Morphology MP:0001092
